rhombomere 4 development
Mus musculus, Gene Ontology annotations

The process whose specific outcome is the progression of rhombomere 4 over time, from its formation to the mature structure. Rhombomeres are transverse segments of the developing rhombencephalon. Rhombomeres are lineage restricted, express different genes from one another, and adopt different developmental fates. Rhombomeres are numbered in anterior to posterior order.

Identifier: GO:0021570
Parent terms: is a rhombomere development
Aspect: biological process
Evidence codes: IGI genetic interaction; IMP mutant phenotype

Genes annotated directly (3):
- Hoxa1 (homeobox A1): acts upstream of or within, IGI with Hoxb1 (results in development of rhombomere 4) PMID:10529420; IMP (results in development of rhombomere 4) PMID:8102800; IMP (results in development of rhombomere 4) PMID:9806922
- Hoxb1 (homeobox B1): acts upstream of or within, IGI with Hoxa1 (results in development of rhombomere 4) PMID:10529420
- Hoxb2 (homeobox B2): acts upstream of or within, IGI with Hoxa2 (results in development of rhombomere 3) PMID:10230789; IGI with Hoxa2 (results in development of rhombomere 4) PMID:10230789
